# PMC5054126-mmc4.xls-SCX GPM-Protein Identification By GPM Databse Search From SCX Fractionated Samples SCX

Organism: Homo sapiens
Source: Enrichr library Rummagene transcription factors
Set type: gene sets mined from supplementary tables of open-access papers
Resource: https://rummagene.com/

Genes (227):
EBNA1BP2, POLR1E, EXOSC6, WDR74, USP36, DDX18, WDR36, PES1, ZNF706, PWP2, DCAF13, WDR12, MDN1, LYAR, RCL1, RPL13A, SEPTIN7, DDX49, MPHOSPH10, PARVA, NOM1, EEF1A1, WDR43, HNRNPM, RPL23,
BOP1, RPL27A, BMS1, HNRNPR, PA2G4, RSL1D1, GTF2H2C, NOP14, EXOSC4, TBL3, RRP8, AATF, SURF6, WDR46, RPS5, KRR1, PTBP1, SFPQ, DIMT1, DDX47, MYBBP1A, UTP14C, CEBPZ, PPAN-P2RY11, VIM,
ARPC5L, EXOSC10, EMG1, RPF1, UTP14A, RPS28, BRIX1, PPAN, ILF3, HNRNPU, MTREX, ISG20L2, RPL4, PCBP2, H1-2, RPL7A, ACTB, DHX37, PARP1, NOP53, SMURF2, H2AC4, RPS3A, SMC6, RPL7,
UTP15, POLR1A, DDX10, UTP6, FBL, ANXA2P2, KDM2A, DDX27, WDR18, NIFK, NSA2, CTNNBL1, UBTF, PAK1IP1, NOC4L, HP1BP3, RPL3L, GTF2H2C_2, MAK16, RBM34, POLR1G, MCM3, POLR1C, UTP20, RPL30,
DDX3X, DDX5, POP1, RRS1, H2AC8, EXOSC2, RPS6, NOL6, RPS14, RBM28, RPS11, EIF6, RPL5, RPP30, RPL32, SORBS2, ATP5F1A, TOP1, RCC2, UTP4, POLR1B, DDX21, ZNF593, NOL10, NOP58,
NONO, GNL3, ADAR, EIF2S2, EXOSC9, DDX24, S100A10, RPL31, NPM1, DHX9, ILF2, FTSJ3, NAT10, PDCD11, HMGN1, GAR1, RRP12, MCM6, NUCLEOLIN, PELP1, RPS8, SNU13, EIF2S1, RPL3, SEPTIN2,
UTP18, ANXA2, ATP5F1B, URB2, RPL10A, RPS17, MAP4, WDR75, RPL11, DDX50, RPL6, DKC1, SEPTIN5, NOC2L, METAP1, PPP1CB, RPL19, RPL18, BYSL, EXOSC7, RRP9, EIF4A3, GRWD1, UTP11, REXO4,
SRSF5, HEATR1, DDX52, NOLC1, RPL15, NOL8, PSPC1, RBM19, GTF2H2, DDX56, TCOF1, EXOSC8, LAS1L, DDX31, NOP56, FAM120B, RRP1B, GNL3L, PPIB, EEF1A1P5, RPL8, ACTR3, HSD17B4, H2BC5, RPL22,
DDX54, SSRP1, NKRF, NIP7, MKI67, POLR1F, NGDN, RPL9, UTP3, NOL11, ESF1, DNTTIP2, RPL27, RPS12, RPS13, DDX17, RPL12, GTPBP4, RRP15, DDX51, EXOSC1, H2AZ1, HNRNPK, PWP1, NOC3L,
PARN, ARPC2

Study: PMC5054126
